MP_ABNORMAL_PNS_GLIAL_CELL_MORPHOLOGY
Mus musculus, MSigDB 2026.2.Mm, Mammalian Phenotype Ontology

any structural anomaly of non-neuronal cells that form the myelin insulation of nervous pathways, guide neuronal migration during development, and exchange metabolites with neurons

Exact source: MP:0001105

Members (38):
Pex10 Lpar1 Erbb3 Hspg2 Lgi4 Pmp22 Adam22 Lama2 Mag Sh3tc2 Egr2 Adgrg6 Erbb2 Dhtkd1 Gjb1 Serpine2 Prx Abcd1 Pou3f1 Chst14 Lamc1 L1cam Basp1 Lpin1 Mpz
Il6st Large1 Ngfr Psap Chat Lama4 Cldn19 Sox10 Arsa Dst Ighmbp2 Scarb2 Nrg1
